Compound: Indol-5-ol
Species: Homo sapiens
Database: Probes & Drugs

Targets (5):
- ALOX15 (arachidonate 15-lipoxygenase): biochemical pActivity 5.0
- GAA (alpha glucosidase): biochemical pActivity 4.85
- HTR3A (5-hydroxytryptamine receptor 3A): allosteric modulator
- NPSR1 (neuropeptide S receptor 1): biochemical pActivity 5.3
- TYR (tyrosinase): cellular pActivity 4.17
